# RNA polymerase III activity (GO:0001056)

Organism: Caenorhabditis elegans
Source: WormEnrichr library GO Molecular Function AutoRIF Predicted zscore
Set type: genes predicted for the term from their co-expression with genes already linked to it

Genes (200):
abts-3, akap-1, alkb-8, apc-17, apt-9, attf-3, B0511.12, B0546.3, bath-40, bltp-2, bpl-1, bris-1, C01F1.6, C03E10.3, C28H8.3, cand-1, cha-1, chc-1, che-7, ckr-2, clh-2, cmtr-1, cogc-1, cyld-1, daf-2,
daf-37, dagl-2, dcaf-1, dgk-4, dgk-5, dhhc-8, dkf-2, dmsr-8, dock-11, dop-2, dop-5, eat-6, eel-1, efr-3, egl-10, egl-4, epg-5, exp-2, F09E5.10, F41H10.3, F46F11.1, F54B3.1, F54C9.7, F54G2.1, fhip-1,
flp-9, fnip-2, frpr-19, gbb-2, gcy-18, gei-17, glb-24, gld-4, gpr-158, grk-2, hecd-1, hpo-11, hpo-27, hum-1, hum-2, ilcr-1, imph-1, ints-1, K02F2.5, kcnl-1, kcnl-3, larp-1, let-363, let-711, let-765,
lgc-56, lin-13, lin-36, lin-41, lite-1, lst-6, luc-7L3, M03C11.3, M106.2, magu-1, marc-6, mca-3, mec-18, mel-28, micu-3, mlst-8, mrck-1, mtm-10, mtm-6, nca-2, ncx-4, nep-11, nhl-2, npp-12, npp-14,
npp-6, npp-9, npr-18, npr-2, nprt-1, nrx-1, nte-1, nxf-1, olrn-1, osm-1, pad-1, par-1, par-4, pde-2, pdfr-1, pezo-1, pgal-1, pghm-1, phka-1, phkg-1, pifk-1A, pipp-4P, pis-1, pitr-1, pld-1,
plx-1, pmr-1, pqn-20, pqn-87, psme-4, ptc-1, qui-1, rabx-5, rbc-1, rbc-2, rbf-1, rde-12, reps-1, rme-8, rrf-3, rskn-1, sax-7, sbt-1, scc-2, scd-2, scpr-1, seb-3, sel-2, skn-1, slmp-1,
slo-2, smg-1, smgl-1, snf-6, snx-13, srsy-2, ssl-1, T04C9.1, T24B8.7, T28B11.1, taf-6.2, tank-1, tbc-14, tbc-8, tbc-9, tcer-1, tftc-1, trk-1, trp-4, trr-1, tsct-2, tsg-101, tub-2, tyra-3, ubr-1,
ubr-4, ubxn-3, unc-11, unc-116, unc-14, unc-16, unc-2, unc-40, unc-79, vab-1, vps-11, vps-15, vps-50, wdfy-3, xpd-1, Y39A1A.22, Y50D7A.8, Y59A8B.21, Y71G10AR.4, Y71G12B.13, Y75B8A.13, zfr-1, ZK688.5, ztf-7, zyg-9
